Organism: Homo sapiens
Source: Harmonizome dataset TISSUES Text-mining Tissue Protein Expression Evidence Scores
Set type: tissue
Association: protein-tissue associations from automated text-mining of biomedical literature
Measurement: association by text-mining

Genes (421):
ESR1, PGR, HOXA10, PTEN, ESR2, PAEP, AKT1, GPER1, CDC42SE2, RHEX, FAM171A1, RLIG1, TOR4A, KLF9, RB1, CCND1, SCGB1A1, RPRD1B, ALPG, ALPP, ALPL, COPZ2, SNX7, CDH1, ESRRA,
TNS1, MTOR, TP53, PROKR1, ANXA5, RALA, DIP2B, EGFR, IGF1, RPS6KC1, SULT1E1, OLFM1, CASP3, MLH1, HSD17B1P1, GNRH1, MMP2, EMP2, MSH2, EPM2AIP1, BAX, MMP26, IGFBP3, TCEAL7, CDKN1A,
LNPEP, PIK3CA, PMS2, GNRH2, ETV5, PROK1, EMX2, HTRA4, HOXA11, NCOA2, GPR101, KRAS, ATP5PD, GCC1, CYP1B1, ARSH, STAT3, HRAS, TUBB4B, FOXO1, THEMIS2, NME1-NME2, MMP9, RPL29, ARHGAP19,
SLPI, DNMT3B, EBAG9, HSD17B2, COL16A1, RPL12, FGFR2, PTGS2, RAD51, IGFBP1, HINT2, AKT2, TERT, FOS, BAD, NRAS, DAP, NME2, ZEB1, EIF4EBP1, CCN1, HDAC9, DUSP6, FZD5, AKT3,
HOXD11, NCOA3, TGFB1, AHR, FBXW8, HSD17B1, PGF, EPHA1, HOXB2, JPH4, MUC1, ERBB2, WNT10B, AGR3, DNMT1, KLK4, FN1, EIF2AK3, PTGES2, MIR186, ATP5MC2, THBS1, CCT6A, LEPR, CTSD,
BHLHE41, CDC42SE1, CHMP1A, ACBD3, CCNG1, MACROD1, HEATR6, PLXNB1, SLC22A16, MAPKAPK3, HERC5, MSH6, CHSY1, STOML2, ST6GALNAC2, OR2AG1, DDX3X, OTUB1, ACTB, JUN, RAB6A, CSF1, HIF1AN, HOXC10, AHSA1,
CASP7, NOP56, CD55, ACTG1, CASP8, CHSY3, IGFBP5, MIR98, MUC21, C3, EPHA2, INSR, ITGB4, COTL1, CDH2, MSH3, H1-4, SLC24A3, HOXC11, CYP1A1, OAS2, TWIST1, TP53AIP1, PTGER1, BIRC5,
VEGFA, ADIPOR2, RCAN1, MFGE8, SKP2, CASP9, SLC2A1, FGF2, SOX4, TNFSF10, HPN, PHKA2, XIAP, PARP1, BCKDHB, CDKN1B, PAK1, TIMP2, TKTL1, WNT7A, NCOA1, BST2, SLC2A14, CDK4, ADIPOR1,
SP1, EFNA1, PBX3, HNRNPF, CRABP2, EGLN1, LEP, OXTR, ECHS1, DAB2IP, THOP1, CDKN2A, HIF1A, CDK2, KCNH6, INS, IL11, PLAU, BCAR3, MRE11, EZH2, ZHX2, PBX2, STK11, ERVFRD-1,
KLF11, PCNA, PROM1, HBEGF, CCNE1, GAB1, ITGB3, AKTIP, MAPK3, STRA6, MSN, TLR5, CLIC4, LIFR, MMP1, G0S2, DKK1, AMIGO2, MMP7, DKK4, DFFA, CXCL12, IGFBP6, NR1I2, IFI27,
ANTXR2, MEIS2, SPRY4, AREG, GHSR, OXA1L, ZNF347, MYO10, CDK8, RPL22, HSPA9, MCM4, ZEB2, TFAP2C, SHBG, KPNA2, ZMYND10, TNFAIP2, VPS11, GREB1, EIF2AK2, KLF15, RAB25, CD82, MIR96,
FSTL1, FZD10, TLR3, GLO1, COMT, MIR183, STC2, PELP1, PTGER3, CCNA2, PTGES3, HDAC3, BCL2L1, AKR1C3, RBX1, NID2, ESRRG, TAPBP, ADAMTS3, HSP90B1, ADAMTS2, KRT13, DHRS2, CENPF, SP3,
SEC16A, HOXD10, MT1E, NUPR1, MIR22, FOXP2, IGFBP2, KRT18, ERV3-1, JUP, DNMT3A, P4HB, WAS, BIRC3, TAF2, GPR18, MIR100, FUT7, HNRNPK, IL6ST, SIN3A, MTA1, PLG, ESRRB, TNFRSF10B,
CLDN4, FUT4, SCGB1D1, SPAST, ITGA1, KCNN4, NRIP1, HES1, SGK1, UGT2B17, TAF1L, TRIM25, IL1R2, PPIA, NPY5R, AXL, KDM1A, HSD11B1, TYK2, LTF, BUB1, EIF5A, SNORA29, SPP1, FASN,
TMPRSS11D, SERPINB2, MX1, MSMB, BIRC2, ENO1, CEACAM1, BBS2, CHFR, ESCO2, RDX, IFIT1, TAF1, HPSE, PCCA, ITGB1, MECP2, YWHAZ, MAVS, CD9, PIK3CB, STOM, MCOLN1, TXNL1, BCL2L11,
GRN, BBC3, NPY, EZR, LGALS3, HOXB4, DICER1, ISG20, CD151, KLF5, SDC1, TBK1, ARRB2, MAP2K4, HTRA1, ERVW-1, S100A6, RPS6KB1, HMBS, ID3, ARRB1, CBR1, STS, TPM1, L1CAM,
SELL, MAP4, PTAFR, TRAF3, PPARGC1A, CDC25A, KCNA5, RASD1, ADM, PDGFD, GPBAR1, SFRP4, TBP, PKN1, STAT1, SERPINE1, TP53INP1, AGPAT2, HPR, PTPRN2, SRSF1

Gene list: endometrial cell line
